# HSF4 (heat shock transcription factor 4)

Organism: Homo sapiens
Source: ChEA3 tissue library, breast
Content: genes co-expressed with the factor in samples of this tissue

Co-expressed genes (300):
MYL5, IDUA, MATCAP1, AP1G2, APBB3, ACAP3, NOXA1, TAF1C, PIDD1, SPPL2B, CPT1B, TMEM175, MAPK8IP3, WASH2P, DMPK, ZNF692, PNKP, KIFC2, PTOV1, MIB2, RHPN1, ENKD1, WASH3P, CRIPAK, CHKB-CPT1B,
FAM156B, TSC2, MYO15B, CPLX1, RHOT2, HDAC10, NOL3, MZF1, SGSM2, TNFRSF14, AC093838.4, WASH7P, TTLL3, AGAP6, PIGQ, PILRB, VPS9D1, PCED1A, D2HGDH, FAAH, NPDC1, CENPT, CLASRP, NEIL1, SCNN1D,
SLC49A3, CSAD, ZBTB48, TMEM198B, LMNTD2, NPIPA1, SLC25A29, AGAP5, FHIP2B, WASHC1, CCDC159, TMEM259, FASTK, BICDL2, DTX3, WASH6P, CCNL2, ZNF862, SHC2, HOOK2, CRACR2B, PNPLA7, C1orf159, PPP1R16A, YJU2B,
CLCN7, SIX5, E4F1, CNKSR1, RABEP2, ROGDI, TNK2, ARHGAP33, TAFAZZIN, MAN2C1, PLA2G6, KAT2A, ZMAT1, RHBDF1, TELO2, WDR90, RFNG, RING1, CHKB, EPS8L1, ATG4B, ECHDC2, DENND6B, AKAP8L, TMC4,
TEPSIN, NPIPB3, TUBGCP6, LRCH4, FAAP100, RP11-5A19.5, FAM193B, EME2, PKD1P6, PLXNB1, THBS3, CCDC191, NPIPA7, LZTR1, PPP1R12C, DPP7, PLA2G4B, AC138969.4, HPN, HEXD, ZFTRAF1, TCIRG1, CTD-2583A14.11, SULT1A3, AGAP9,
HDAC6, WBP1, AGAP4, TBC1D17, LMF1, NISCH, NME3, RGL2, TSPOAP1, FBXL8, RTEL1-TNFRSF6B, ENGASE, ZNF205, SYMPK, CDK5RAP3, GGA1, RP11-274B21.3, DRC4, ANO8, RASSF7, ELMO3, PRR36, ATP13A1, ADAMTS10, CRIP2,
CROCC, DNASE1L2, TECPR1, IRF3, ANAPC2, STK36, SNRNP70, WDR6, FCSK, SIGIRR, TRMT2A, RAB40C, GABBR1, GLI4, B4GALNT4, P4HTM, ASPSCR1, MICALL2, AKAP17A, MXRA8, PARP10, GIGYF1, RP11-1212A22.4, ADAMTS13, LIME1,
PKD1, KDM4B, ARFGAP1, TRPM4, DHX34, INTS11, SGSM3, LZTS2, RP11-231C14.4, TRAPPC14, SNAPC4, POLM, PLEKHH3, SH3GL1P3, MTMR9LP, GRAMD1A, SPDYE10, TP53I13, ZNF467, RP11-514P8.6, AGER, CCS, METTL25B, DCST2, KMT5C,
DGKQ, CPSF1, RP4-800G7.2, CCDC57, LRRC56, NPIPB5, CCDC78, LCAT, HDAC7, KMT2B, CFAP410, RP11-419C5.2, CLK2, GSDMD, TYK2, RP11-616K22.1, CCDC24, CDK10, NEURL4, INPPL1, CFAP44, CTBP1, PPOX, SHARPIN, KCTD13,
CAPN10, MAU2, CCDC40, LAMA5, SAP25, SPATA20, ZMIZ2, MMP25, SSPOP, MROH1, RP11-949J7.8, RUSF1, EML3, FHOD1, MMP17, BRF1, SLC22A17, LENG8, ZC3H3, LTBP3, ANKRD13D, PHKA2, KIF12, MAST2, TMEM86B,
AHSA2P, ACBD4, MBD6, SACK1E, DUS1L, ZNF316, NFATC4, RAB11FIP3, ADCK5, ABCA7, HGS, NUMA1, CDK3, MAMDC4, SLC26A1, FO538757.1, HAGHL, HMG20B, SLC67A1, DNAJC4, RGL3, GOLGB1, SLC38A10, GAA, PICK1,
CABIN1, ACADVL, ANKS3, PPIL2, CUL9, CCDC154, RP11-34P13.15, FAHD2CP, MAPK11, LMF2, PPP6R2, STAT6, UBALD1, MEGF6, SH3GLB2, ZSCAN18, ZNF444, MED25, INTS3, EPS8L2, CAMTA2, PARP6, LRRC75B, ZNF276, PIP5K1C
